Organism: Xenopus tropicalis
Source: Alliance of Genome Resources disease annotations
Evidence codes: IEA electronic annotation

Associated genes (1):
- fig4 (FIG4 phosphoinositide 5-phosphatase): implicated via orthology, IEA based on FIG4 (Hsa), FIG4 (Sce), Fig4 (Mmu)

Disease: Yunis-Varon syndrome
A syndrome characterized by skeletal defects, including cleidocranial dysplasia and digital anomalies, and severe neurologic involvement with neuronal loss. Enlarged cytoplasmic vacuoles are found in neurons, muscle, and cartilage. It is usually lethal in infancy and has material basis in homozygous or compound heterozygous mutation in the FIG4 gene on chromosome 6q21.
Identifier: DOID:0060589
Synonyms: cleidocranial dysplasia-micrognathia-absent thumbs syndrome; cleidocranial dysplasia with micrognathia, absent thumbs, and distal aphalangia; YVS
Parent terms: is a autosomal recessive disease; is a cleidocranial dysplasia; is a ectodermal dysplasia; is a syndrome; is a Micrognathism; is a Congenital Limb Deformities
